# detection of stimulus involved in sensory perception

Organism: Bos taurus
Source: Gene Ontology annotations
Aspect: biological process
Further genes annotated only to more specific terms: 985
Evidence codes: IEA electronic annotation

The series of events involved in sensory perception in which a sensory stimulus is received and converted into a molecular signal.

Genes annotated directly (2):
- PPEF1 (protein phosphatase with EF-hand domain 1): involved in, IEA
- PPEF2 (protein phosphatase with EF-hand domain 2): involved in, IEA

Identifier: GO:0050906
Synonyms: sensory detection of stimulus; sensory perception, sensory transduction of stimulus; sensory perception, stimulus detection; sensory transduction
Parent terms: is a detection of stimulus; part of sensory perception
Child terms with annotated genes: detection of chemical stimulus involved in sensory perception (958); detection of temperature stimulus involved in sensory perception (7); detection of light stimulus involved in sensory perception (13); detection of mechanical stimulus involved in sensory perception (12)
